Organism: Mus musculus
Source: miEAA, miRTarBase mature

microRNAs (44):
mmu-miR-20a-5p, mmu-miR-466n-3p, mmu-miR-669m-3p, mmu-miR-3969, mmu-miR-466j, mmu-miR-466p-5p, mmu-miR-466l-5p, mmu-miR-743a-3p, mmu-miR-297c-5p, mmu-miR-5098, mmu-miR-17-5p, mmu-miR-93-5p, mmu-miR-5101, mmu-miR-466c-3p, mmu-miR-466m-5p, mmu-miR-466b-3p, mmu-miR-297b-3p, mmu-miR-106a-5p, mmu-miR-297a-5p, mmu-miR-466p-3p, mmu-miR-467g, mmu-miR-466a-3p, mmu-miR-1b-5p, mmu-miR-466k, mmu-miR-466e-5p,
mmu-miR-466m-3p, mmu-miR-669m-5p, mmu-miR-466d-5p, mmu-miR-331-5p, mmu-miR-466a-5p, mmu-miR-466o-3p, mmu-miR-466d-3p, mmu-miR-466e-3p, mmu-miR-466i-5p, mmu-miR-466h-5p, mmu-miR-511-3p, mmu-miR-297b-5p, mmu-miR-1187, mmu-miR-1198-5p, mmu-miR-142a-5p, mmu-miR-106b-5p, mmu-miR-20b-5p, mmu-miR-466n-5p, mmu-miR-743b-3p

microRNA set: Cd28
